# decreased paired-pulse facilitation

Organism: Mus musculus (genes given as human orthologs)
Source: Harmonizome dataset MPO Gene-Phenotype Associations
Set type: phenotype
Association: gene-phenotype associations from phenotyping studies of knockout mice
Measurement: association by various assays depending on phenotype

reduction in the response of central synapses when activated twice in rapid succession; indicative of defects in short-term plasticity due to lack of increase of neurotransmitter release at the second stimulus (Mammalian Phenotype Ontology, MP_0002920)

Genes (17):
ATXN1, CAMK2A, CHRM1, FBXL20, GRIK2, GRIK3, GRM4, HTR1A, LYNX1, MAPK9, PFN2, RIMS1, SCT, SNAP25, UCHL1, USP14, VDAC3

Link: http://www.informatics.jax.org/searches/Phat.cgi?id=MP:0002920
